Organism: Caenorhabditis elegans
Source: WormEnrichr library Anatomic Associations WormBase 2018
Set type: genes associated with an anatomical structure

Genes (19):
skp-1 R12E2.7 bir-1 sms-1 drp-1 sel-2 tag-30 tni-1 unc-27 emb-9 pat-10 let-2 tni-3 iff-2 oga-1 phf-5 cah-4 R13H4.5 rskd-1

Gene list: rectal muscle(WBbt:0005803)
